Organism: Mus musculus
Source: miEAA, GO Annotations indirect mature

microRNAs (16):
mmu-miR-106a-5p, mmu-miR-125a-3p, mmu-miR-135a-5p, mmu-miR-15a-5p, mmu-miR-16-5p, mmu-miR-17-5p, mmu-miR-181a-5p, mmu-miR-19b-3p, mmu-miR-200b-3p, mmu-miR-20a-5p, mmu-miR-223-3p, mmu-miR-24-3p, mmu-miR-26a-5p, mmu-miR-301b-3p, mmu-miR-541-5p, mmu-miR-7b-5p

microRNA set: mating behavior (GO:0007617)
